Organism: Sus scrofa
Source: Gene Ontology annotations
Aspect: biological process
Evidence codes: IEA electronic annotation

Genes annotated directly (1):
- TERF2IP (TERF2 interacting protein): involved in, IEA

Further genes annotated to more specific terms (1):
- TERF2 (telomeric repeat binding factor 2)

GO term: negative regulation of DNA recombination at telomere
Any process that stops, prevents, or reduces the frequency, rate or extent of genetic recombination within the telomere.
Identifier: GO:0048239
Synonyms: down regulation of telomeric recombination at telomere; down-regulation of telomeric recombination at telomere; downregulation of telomeric recombination at telomere; negative regulation of telomeric recombination at telomere; suppression of telomeric recombination at telomere
Parent terms: is a negative regulation of DNA recombination; is a regulation of DNA recombination at telomere
Child terms with annotated genes: negative regulation of telomere maintenance via recombination (1)
